# AMP phosphorylation

Organism: Rattus norvegicus
Source: Gene Ontology annotations
Aspect: biological process
Evidence codes: IDA direct assay

The process of introducing a phosphate group into AMP, adenosine monophosphate, to produce ADP. Addition of two phosphate groups produces ATP.

Genes annotated directly (1):
- Ak3 (adenylate kinase 3): involved in, IDA PMID:5484813

Identifier: GO:0006756
Parent terms: is a ATP biosynthetic process; is a AMP metabolic process; is a nucleoside monophosphate phosphorylation
